Cell type: Triple-huh7, Liver
Species: Homo sapiens
Database: singleCellBase
Papers: Single-cell analysis reveals cancer stem cell heterogeneity in hepatocellular carcinoma
Tissue: Liver

Markers, PMID 29315726 (3):
CD24 PROM1 EPCAM
